Parvovirus NIH-CQV putative capsid protein (gene: cap)
Homo sapiens, Enrichr library Virus-Host PPI P-HIPSTer 2020

Set type: human proteins that interact, or are predicted to interact, with a virus or viral protein
Resource: http://phipster.org/

Genes (29):
APP, ARHGEF4, ARRB2, B2M, BAG3, BRCA1, CD8A, CDK2, CSNK2A1, CTNNB1, ELAVL1, EZR, GRB2, GSK3B, HSPA4, NXF1, SFN, SRC, STAT1, STAT3, TRIB3, UBC, VCAM1, YWHAB, YWHAE,
YWHAG, YWHAH, YWHAQ, YWHAZ
